Organism: Homo sapiens
Source: GenCC gene-disease validity submissions

Genes (1):
- ATP5F1E (ATP synthase F1 subunit epsilon): limited (autosomal recessive, Ambry Genetics); limited (unknown, Labcorp Genetics (formerly Invitae)) PMID:20566710 PMID:25954304; strong (autosomal recessive, PanelApp Australia) PMID:20026007 PMID:20566710

Disease: mitochondrial complex V (ATP synthase) deficiency, nuclear type 3
Identifier: MONDO:0013547
